GW282449A
Homo sapiens, Probes & Drugs

Targets (7):
- EGFR (epidermal growth factor receptor): inhibitor; biochemical pActivity 8.89
- ERBB2 (erb-b2 receptor tyrosine kinase 2): biochemical pActivity 6.54
- ERBB3 (erb-b2 receptor tyrosine kinase 3): inhibitor
- ERBB4 (erb-b2 receptor tyrosine kinase 4): inhibitor
- MAP2K5 (mitogen-activated protein kinase kinase 5): inhibitor; biochemical pActivity 5.95
- RIPK2 (receptor interacting serine/threonine kinase 2): inhibitor; biochemical pActivity 6.68
- YES1 (YES proto-oncogene 1, Src family tyrosine kinase): inhibitor; biochemical pActivity 5.95
